Viral Maturation (VM)
Therapeutic Target Database, clinical trial target



Drugs by highest clinical status
Phase 1: Drug 2838232 (modulator)
